Transcription factor: ZFP69B (ZFP69 zinc finger protein B)
Species: Homo sapiens
Database: ChEA3 tissue library, fibroblast
Content: genes co-expressed with the factor in samples of this tissue

Co-expressed genes (300):
RANP2, RP11-368N21.1, CTC-338M12.13, RP11-73B2.6, GMCL1P2, RP11-435I10.5, KB-1125A3.10, RP11-325E14.2, FAM9A, CH507-145C22.2, H1-7, RPIAP1, SCG5, CMPK1, ATF1P1, HMGB4, MLLT11, GNA13, GNG5, EIF4G2, ICE2P2, ARHGAP42, SDC2, G3BP2, DCUN1D5,
GNAT3, AC018638.1, GXYLT1P4, SRSF1, AP000866.1, RAP1B, USP46, NF1P10, UBLCP1, YWHAZ, PTP4A1, RP11-131K17.1, CDC50A, ZNF770, ZNF92, CTC-459F4.6, ARF4, CAPRIN1, RMDN2, STRAP, DCAF17, RP11-98D18.7, RP11-768G7.1, RIPK2, KBTBD8,
SNRPE, YTHDF3, AMMECR1, RP11-111K18.1, ENOPH1, PPP1CC, RWDD4, LUZP2, OR51C1, TM9SF2, NBN, RPL26P31, LIN9, AC009961.5, LIMS1, KRT10, AL121578.5, ZNF267, CD69, CMTM5, C10orf88, RP11-15H20.8, ARPC5, DDI2, SMARCA5,
EDIL3, GPN3, HDAC2, REST, CCDC110, VBP1, CRH, MARCHF7, MPC2, TRAPPC6B, RP3-510O8.3, RP11-681L4.1, FAM174A, MTRF1LP2, NMUR2, SRPK1, CCT2, PSMD14, MAN2A1, MAP4K3, MARCHF5, STK17A, FRMD7, SLC25A32, PTGES3,
PLEKHF2, UBA5, SLC25A13, HAT1, AZIN1, CTD-2104P17.1, DLAT, KDELR2, SSB, TOP2B, POGLUT2, RP11-598P20.3, SLC38A1, MIS12, FAM86MP, CNN3, SCYL2, ZNF146, VPS37A, GALNT8, PLPP6, NIPA2, RP3-426I6.2, PAIP1, ORC3,
HSPB1P2, ONECUT1, KLHL7, EID1, RP11-578F21.3, IKBIP, ELMOD2, AK3P3, MYCL, OR56A7P, NAA50, PDCL3P7, DESI2, RP11-347C12.9, UBQLN2, RAB10, SNX18P26, EYA4, GPAA1P1, MBTPS2, SNX3, UTP18, HSPA13, AC109631.1, PDSS1P1,
RASL11B, AC098831.4, DCSTAMP, RPL23AP60, HSD17B12, XK, SLC22A14, RP11-603B13.1, RP5-875H3.2, PGAM1P4, ARCN1, EIF3J, ARMC1, NCBP1, HSPE1-MOB4, MED14, PLAA, RPL23AP88, HCG27, TJP1, IPO11, PLOD2, ZMPSTE24, HECTD2, ZBED4,
GALNT7, PGM3, CHSY1, DPPA3P1, RP11-442P12.2, KIF5B, CYCS, RP11-158N24.1, ITGB1, CCN2, CCNJ, IGF2BP3, PMAIP1, TCEA1, VCAN, CCDC6, OR4A49P, SMG1P2, CDH6, ZW10, RP11-478C6.4, YWHAG, CDC23, CTD-2331H12.8, PDCD5,
VPS26A, DHX15, LRRC8C, DNAH8, TMED2, CACNA2D1, RBM27, PLXDC2, OR2S2, UBE2Q2, RIMOC1, RP11-49K24.5, TXNDC9, UACA, SEC61G, ATP6V1G3, TTLL4, NRK, HSPD1, RNF2, TSPAN13, CHAC2, TRUB1, SDAD1, CCT6A,
PCGF6, CCNJL, MRPS35, MINPP1, MTHFD2, DNA2, EXOC5, DDX3X, HOXB2, BZW1, NREP, RP5-1119A7.11, PDCD10, NCKAP1, UBE2D3, ATL2, GTF3C6, UBE2E3, RP11-456P18.2, HS2ST1, INHBA, PPP2R3C, F2RL1, LRRC8D, AP3S1,
RAB6A, HGD, CCT8, ZNF462, E2F3, DGKI, DNAJC10, GARS1, ARL5B, ABCE1, EDNRA, GOLT1B, CCDC90B, RP11-409K20.7, SSC4D, UBE2D1, HACD3, TPM4, GFM2, MRPL3, PAG1, ARL4AP1, HTR7, CDC27, RAB1A,
SPARC, CFAP97, ZNF615, RP11-801G16.2, CALM2, TARS1, ZNF697, MOB1B, NPTN, AGPAT5, ZFAND6, SPRY4, KRT18P5, TSN, CCDC87, ADGRL4, AC011043.1, NUP35, UBASH3B, METAP1, TNFSF4, PDSS1, RP11-55J15.2, CLIC4, TET3
